Organism: Candida parapsilosis CDC317
Source: Gene Ontology annotations
Aspect: biological process
Evidence codes: IEA electronic annotation

Genes annotated directly (2):
- CPAR2_104740 (uncharacterized protein): acts upstream of or within, IEA
- CPAR2_107730 (uncharacterized protein): acts upstream of or within, IEA

Further genes annotated to more specific terms (2):
ERF1, SUP35

GO term: translational termination
The process resulting in the release of a polypeptide chain from the ribosome, usually in response to a termination codon (UAA, UAG, or UGA in the universal genetic code).
Identifier: GO:0006415
Synonyms: translation termination; translational complex disassembly
Parent terms: is a protein-containing complex disassembly; part of translation
Child terms with annotated genes: cytoplasmic translational termination (2)
